# Right Ventricular Hypertrophy

Organism: Mus musculus
Source: Rat Genome Database disease ontology annotations
Evidence codes: IAGP association of genotype and phenotype; IDA direct assay; IMP mutant phenotype; ISO sequence orthology

Enlargement of the RIGHT VENTRICLE of the heart. This increase in ventricular mass is often attributed to PULMONARY HYPERTENSION and is a contributor to cardiovascular morbidity and mortality.

Genes annotated directly (64):
- Ace (angiotensin I converting enzyme): ISO PMID:7585810
- Akt1 (Akt serine/threonine kinase 1): treatment, ISO PMID:21357504
- Bax (BCL2-associated X protein): treatment, ISO PMID:26959484
- Ca9 (carbonic anhydrase 9): ISO PMID:16714773
- Cdh5 (cadherin 5): ISO PMID:25593290
- Csrp3 (cysteine and glycine-rich protein 3): ISO PMID:11113014
- Ctnnd1 (catenin delta 1): treatment, ISO PMID:25593290
- Cxcr4 (C-X-C motif chemokine receptor 4): treatment, ISO PMID:21294880
- Dhcr7 (7-dehydrocholesterol reductase): ISO from ClinVar PMID:11241839
- Egfr (epidermal growth factor receptor): treatment, ISO PMID:31264901
- Eng (endoglin): IMP PMID:20042709
- Fat4 (FAT atypical cadherin 4): ISO from ClinVar
- Gh (growth hormone): treatment, ISO PMID:20060348
- Gja1 (gap junction protein, alpha 1): ISO from CTD PMID:36720419
- Grk2 (G protein-coupled receptor kinase 2): ISO PMID:23124027
- Hand2 (heart and neural crest derivatives expressed 2): ISO PMID:12955401
- Hdac1 (histone deacetylase 1): ISO PMID:22711276
- Hdac5 (histone deacetylase 5): ISO PMID:22711276
- Hmox1 (heme oxygenase 1): IDA PMID:12230867; ISO PMID:14587309
- Htr1b (5-hydroxytryptamine (serotonin) receptor 1B): IAGP PMID:11739290
- Igf1 (insulin-like growth factor 1): treatment, ISO PMID:10090325
- Igf1r (insulin-like growth factor I receptor): treatment, ISO PMID:10090325
- Il6 (interleukin 6): treatment, ISO PMID:26959484
- Jup (junction plakoglobin): ISO PMID:10902626
- Kcnn4 (potassium intermediate/small conductance calcium-activated channel, subfamily N, member 4): treatment, ISO PMID:26959484
- Lepr (leptin receptor): ISO from CTD PMID:30689673
- Me1 (malic enzyme 1, NADP(+)-dependent, cytosolic): ISO PMID:23794090
- Me2 (malic enzyme 2, NAD(+)-dependent, mitochondrial): ISO PMID:23794090
- Med13 (mediator complex subunit 13): ISO PMID:25287062
- Mir20a (microRNA 20a): ISO from CTD PMID:32720422
- Mmp2 (matrix metallopeptidase 2): ISO PMID:17913382
- Mmp9 (matrix metallopeptidase 9): ISO PMID:17913382
- Mtor (mechanistic target of rapamycin kinase): treatment, ISO PMID:21357504
- Mtpn (myotrophin): ISO PMID:10329199
- Myh4 (myosin, heavy polypeptide 4, skeletal muscle): ISO PMID:25060722
- Nfatc3 (nuclear factor of activated T cells, cytoplasmic, calcineurin dependent 3): IMP PMID:9568714
- Nfatc4 (nuclear factor of activated T cells, cytoplasmic, calcineurin dependent 4): ISO PMID:9568714
- Nos1 (nitric oxide synthase 1, neuronal): ISO PMID:17913382
- Nos3 (nitric oxide synthase 3, endothelial cell): treatment, ISO PMID:22022327
- Nppa (natriuretic peptide type A): ISO PMID:2136863
- Nrf1 (nuclear respiratory factor 1): ISO PMID:17704287
- Pde5a (phosphodiesterase 5A, cGMP-specific): ISO PMID:17606845
- Plat (plasminogen activator, tissue): ISO PMID:9405184
- Ppargc1a (peroxisome proliferative activated receptor, gamma, coactivator 1 alpha): ISO PMID:23152488
- Ppp1r13l (protein phosphatase 1, regulatory subunit 13 like): ISO from ClinVar
- Ppp3ca (protein phosphatase 3, catalytic subunit, alpha isoform): IAGP PMID:9568714; ISO PMID:16799071
- Ppp3cb (protein phosphatase 3, catalytic subunit, beta isoform): IAGP PMID:9568714; ISO PMID:16496058
- Prkca (protein kinase C, alpha): ISO PMID:15532718
- Prkcd (protein kinase C, delta): ISO PMID:15532718
- Ptgir (prostaglandin I receptor (IP)): treatment, ISO PMID:33057388
- Ptk2 (PTK2 protein tyrosine kinase 2): ISO PMID:17913382
- Ptpn11 (protein tyrosine phosphatase, non-receptor type 11): ISO from ClinVar PMID:11992261
- Rfc1 (replication factor C (activator 1) 1): ISO PMID:22720015
- Slc1a5 (solute carrier family 1 (neutral amino acid transporter), member 5): ISO PMID:23794090
- Slc39a12 (solute carrier family 39 (zinc transporter), member 12): ISO PMID:26258299 | severity, ISO PMID:26258299
- Slc7a5 (solute carrier family 7 (cationic amino acid transporter, y+ system), member 5): ISO PMID:23794090
- Slc9a1 (solute carrier family 9 (sodium/hydrogen exchanger), member 1): ISO PMID:22588937
- Tgfa (transforming growth factor alpha): ISO from CTD PMID:18424623
- Tgfb1 (transforming growth factor, beta 1): ISO PMID:17213961
- Tnf (tumor necrosis factor): treatment, ISO PMID:26959484
- Twist1 (twist basic helix-loop-helix transcription factor 1): treatment, ISO PMID:25593290
- Ucp2 (uncoupling protein 2 (mitochondrial, proton carrier)): ISO PMID:17704287
- Ucp3 (uncoupling protein 3 (mitochondrial, proton carrier)): ISO PMID:17704287
- Vegfa (vascular endothelial growth factor A): treatment, ISO PMID:26959484

Further genes annotated to more specific terms (68):
- Pms2 (PMS1 homolog2, mismatch repair system component)
- Hira (histone cell cycle regulator)
- Kdr (kinase insert domain protein receptor)
- Ep300 (E1A binding protein p300)
- Ctnnb1 (catenin beta 1)
- Gja5 (gap junction protein, alpha 5)
- Creld1 (cysteine-rich with EGF-like domains 1)
- Tbx20 (T-box 20)
- Chd7 (chromodomain helicase DNA binding protein 7)
- Flna (filamin, alpha)
- Nrp1 (neuropilin 1)
- Actn2 (actinin alpha 2)
- Bmp10 (bone morphogenetic protein 10)
- Mthfr (methylenetetrahydrofolate reductase)
- Nkx2-5 (NK2 homeobox 5)
- Apob (apolipoprotein B)
- Bmp7 (bone morphogenetic protein 7)
- Zmym2 (zinc finger, MYM-type 2)
- Mthfd1 (methylenetetrahydrofolate dehydrogenase (NADP+ dependent), methenyltetrahydrofolate cyclohydrolase, formyltetrahydrofolate synthase)
- Map3k7 (mitogen-activated protein kinase kinase kinase 7)
- Slc39a14 (solute carrier family 39 (zinc transporter), member 14)
- Camk2a (calcium/calmodulin-dependent protein kinase II alpha)
- Invs (inversin)
- Hdac2 (histone deacetylase 2)
- mt-Co3 (cytochrome c oxidase III, mitochondrial)
- Gdf1 (growth differentiation factor 1)
- Kdm1a (lysine (K)-specific demethylase 1A)
- Ankrd11 (ankyrin repeat domain 11)
- Ntf3 (neurotrophin 3)
- Smarca4 (SWI/SNF related, matrix associated, actin dependent regulator of chromatin, subfamily a, member 4)
- Tbx1 (T-box 1)
- Flnc (filamin C, gamma)
- Chd8 (chromodomain helicase DNA binding protein 8)
- Cited2 (Cbp/p300-interacting transactivator, with Glu/Asp-rich carboxy-terminal domain, 2)
- Mybpc3 (myosin binding protein C, cardiac)
- Gata5 (GATA binding protein 5)
- Notch1 (notch 1)
- Jag1 (jagged 1)
- Med13l (mediator complex subunit 13-like)
- Kat7 (K(lysine) acetyltransferase 7)
- Irx4 (Iroquois homeobox 4)
- Dnah5 (dynein, axonemal, heavy chain 5)
- Foxh1 (forkhead box H1)
- Tpm1 (tropomyosin 1, alpha)
- Foxc1 (forkhead box C1)
- Zfpm2 (zinc finger protein, multitype 2)
- Cfc1 (cryptic, EGF-CFC family member 1)
- Dock1 (dedicator of cytokinesis 1)
- Sall1 (spalt like transcription factor 1)
- Gata6 (GATA binding protein 6)
- Kmt2d (lysine (K)-specific methyltransferase 2D)
- Foxc2 (forkhead box C2)
- Nipbl (NIPBL cohesin loading factor)
- Ephb4 (Eph receptor B4)
- Robo1 (roundabout guidance receptor 1)
- Itsn1 (intersectin 1 (SH3 domain protein 1A))
- Flt4 (FMS-like tyrosine kinase 4)
- mt-Co2 (cytochrome c oxidase II, mitochondrial)
- Hey2 (hairy/enhancer-of-split related with YRPW motif 2)
- Taf1 (TATA-box binding protein associated factor 1)
- Kif1a (kinesin family member 1A)
- Ovol2 (ovo like zinc finger 2)
- Mks1 (MKS transition zone complex subunit 1)
- Fgf8 (fibroblast growth factor 8)
- Amotl1 (angiomotin-like 1)
- Gata4 (GATA binding protein 4)
- Phc1 (polyhomeotic 1)
- mt-Co1 (cytochrome c oxidase I, mitochondrial)

Identifier: DOID:9006102
Synonyms: hypertrophy of right ventricle; Right Ventricular Hypertrophies
Parent terms: is a Cardiomegaly
Child terms with annotated genes: tetralogy of Fallot (71)
